# mammary duct terminal end bud

Organism: Mus musculus
Source: Alliance of Genome Resources curated wild-type expression
Aspect: anatomical structure

Genes expressed here (8):
- Acta2 (actin alpha 2, smooth muscle, aorta): (TS28, immunohistochemistry) PMID:22535521
- Akt1 (Akt serine/threonine kinase 1): (TS28, immunohistochemistry) PMID:22535521
- Lmo4 (LIM domain only 4): (TS28, immunohistochemistry) PMID:15805422
- Ltbp1 (latent transforming growth factor beta binding protein 1): (TS28, knock-in reporter) PMID:24262428
- Mapk1 (mitogen-activated protein kinase 1): (TS28, immunohistochemistry) PMID:22535521
- Mapk3 (mitogen-activated protein kinase 3): (TS28, immunohistochemistry) PMID:22535521
- Mki67 (antigen identified by monoclonal antibody Ki 67): (TS28, immunohistochemistry) PMID:22535521
- Spry1 (sprouty RTK signaling antagonist 1): (TS28, knock-in reporter) PMID:27621461

Identifier: EMAPA:37900
Parent terms: part of mammary gland duct
